Organism: Mus musculus
Source: miEAA, GO Annotations indirect mature

microRNAs (3):
- mmu-miR-335-5p
- mmu-miR-340-5p
- mmu-miR-3471

microRNA set: RNA nuclear export complex (GO:0042565)
